# Capillary hemangioblastoma

Organism: Homo sapiens
Source: Enrichr library Rare Diseases AutoRIF Gene Lists
Set type: genes associated with a disease
Resource: https://amp.pharm.mssm.edu/geneshot/

Genes (212):
PNN, BRCA1, PGF, CA2, JUNB, VIP, NOTCH3, ALK, VEGFA, NGFR, MIB1, PKD2, HOXB7, LGALS3, SLC2A1, TFPI, NOTCH4, DLG2, NSF, HP, C5, NF2, SHH, WWOX, CGA,
REN, TCF3, GSTM1, C6, MAP2, RIMS1, MARS1, THSD4, NPS, HNRNPA2B1, ADM, NOTCH1, TF, KLHL12, BCR, NANOG, CD99, MAL, CXCR4, MDH2, AQP1, CYP2D6, C3, FLCN, EPAS1,
MTOR, HIF1AN, HES1, MED1, NGF, POU5F1, PAX8, NPPB, ASL, PAM, RBX1, CD34, TYR, HEY2, HOXC11, TRPM2, MAML2, PTPN11, FLT1, MSN, SKP1, BOLL, ERG, CCK, EPO,
HEY1, C7, DMPK, DLL4, HBM, CD68, EPCAM, HES5, ALPP, BRAF, PLAGL1, FLT3, OAT, GPI, MRTFA, HOXD13, NMS, CD44, KRAS, APOE, CHEK2, GAN, ANG, OTOGL, MOS,
BAD, COIL, SDHAF2, HPR, KIT, VHL, IDH1, AIDA, CASP3, LBP, SDHC, SCEL, EPHB4, BCL2, CLN5, SYP, IKZF1, SDHA, BRK1, PRKN, SSTR1, MAK, GPHN, PDGFRB, FANCD2,
PCDH9, GFAP, CCND1, FLT4, FH, RET, MCC, ACTA2, VEGFC, VBP1, NTS, FOXP1, EGLN3, HOXC13, TMEM127, PAX2, PRDM16, LYVE1, RUNX1, ST7, NOTCH2, DAO, PCNA, NF1, MIP,
IDE, KIN, PTH, SRI, ARC, HES3, MKI67, CD163, AUH, TAL1, GPC3, VEGFB, MVD, SOX2, LAMA2, SDHD, SDHB, C2, FGF2, RPE, KL, DSP, KY, HOXA9, ICAM1,
VIM, PGR, EGF, IRF4, BRCA2, BAX, NCAM1, TFE3, FGFR1, POLE, SULT1A1, PLCB4, PROM1, DCC, EGFR, RAG1, SCT, NES, SMARCE1, GATA1, SMARCB1, CXCL12, DCT, HIF1A, CAST,
MUC7, RB1, TWIST1, VWF, ABCA6, EPOR, CUL2, CA9, HOXD11, KDR, PTEN, POLK
